dengue virus type 2: curated Gene Ontology annotations
Source: UniProt-GOA
Evidence codes: EXP inferred from experiment; IPI physical interaction

protein binding (molecular function, GO:0005515)
- Q9E7P0 (Genome polyprotein): enables, IPI with UniProtKB:P25963 PMID:22014111; enables, IPI with UniProtKB:Q9BUZ4 PMID:22014111; enables, IPI with UniProtKB:Q9H6S1 PMID:22014111

symbiont-mediated suppression of host complement activation by inactivation of complement proteins (biological process, GO:0141115)
- NS1 (Non-structural protein NS1 flavivirus domain-containing protein): involved in, EXP PMID:20308361; involved in, EXP PMID:21642539
